Organism: Drosophila melanogaster
Source: Gene Ontology annotations
Aspect: molecular function
Evidence codes: IDA direct assay

Genes annotated directly (1):
- Ten-m (Tenascin major): enables, IDA PMID:21857973

GO term: filamin binding
Binding to a filamin, any member of a family of high molecular mass cytoskeletal proteins that crosslink actin filaments to form networks and stress fibers. Filamins contain an amino-terminal alpha-actinin-like actin binding domain, which is followed by a rod-domain composed of 4 to 24 100-residue repetitive segments including a carboxy-terminal dimerization domain.
Identifier: GO:0031005
Synonyms: filamin C binding; filamin-B binding
Parent terms: is a cytoskeletal protein binding
